# Ovarian Adenocarcinoma

Organism: Homo sapiens
Source: Harmonizome dataset DisGeNET Gene-Disease Associations
Set type: disease
Association: gene-disease associations curated from genetic association studies
Measurement: genetic association by data aggregation from genome-wide association and other genetic association studies

Genes (43):
- IL1B (interleukin 1 beta)
- VASH2 (vasohibin 2)
- MSH3 (mutS homolog 3)
- ERBB2 (erb-b2 receptor tyrosine kinase 2)
- PADI4 (peptidyl arginine deiminase 4)
- MAP1LC3A (microtubule associated protein 1 light chain 3 alpha)
- SPARC (secreted protein acidic and cysteine rich)
- SMUG1 (single-strand-selective monofunctional uracil-DNA glycosylase 1)
- TBC1D9 (TBC1 domain family member 9)
- SKP2 (S-phase kinase associated protein 2)
- NR3C1 (nuclear receptor subfamily 3 group C member 1)
- HAVCR1 (hepatitis A virus cellular receptor 1)
- POU6F1 (POU class 6 homeobox 1)
- ALDH1A1 (aldehyde dehydrogenase 1 family member A1)
- MET (MET proto-oncogene, receptor tyrosine kinase)
- VTN (vitronectin)
- INHBA (inhibin subunit beta A)
- ABCB1 (ATP binding cassette subfamily B member 1)
- ABCC3 (ATP binding cassette subfamily C member 3)
- TIMELESS (timeless circadian regulator)
- TWNK (twinkle mtDNA helicase)
- MLH1 (mutL homolog 1)
- TP53 (tumor protein p53)
- PCNA (proliferating cell nuclear antigen)
- MUC16 (mucin 16, cell surface associated)
- GULP1 (GULP PTB domain containing engulfment adaptor 1)
- PTGS2 (prostaglandin-endoperoxide synthase 2)
- ABCF2 (ATP binding cassette subfamily F member 2)
- BRCA1 (BRCA1 DNA repair associated)
- COP1 (COP1 E3 ubiquitin ligase)
- ABCC1 (ATP binding cassette subfamily C member 1 (ABCC1 blood group))
- ARHGEF5 (Rho guanine nucleotide exchange factor 5)
- KIFC1 (kinesin family member C1)
- NEURL1 (neuralized E3 ubiquitin protein ligase 1)
- POLG (DNA polymerase gamma, catalytic subunit)
- VIM (vimentin)
- MDM4 (MDM4 regulator of p53)
- NEU3 (neuraminidase 3)
- NEU1 (neuraminidase 1)
- MSI1 (musashi RNA binding protein 1)
- IL1A (interleukin 1 alpha)
- TRPC6 (transient receptor potential cation channel subfamily C member 6)
- CCL2 (C-C motif chemokine ligand 2)

Link: https://www.disgenet.org/browser/0/1/0/C0948216
